hsa-miR-3665
Homo sapiens, Harmonizome dataset TargetScan Predicted Nonconserved microRNA Targets

Link: http://www.targetscan.org/cgi-bin/targetscan/vert_70/targetscan.cgi?mirg=hsa-miR-3665
Set type: microRNA
Association: target gene-microRNA associations predicted using nonconserved miRNA seed sequences
Measurement: association by computational motif search

Genes (509):
SERPINB3, SFMBT1, ZNF488, SLC19A4P, SCGB2B2, SYT17, DDX54, SELENOS, PIK3IP1, TNRC6C, CYBC1, DTNBP1, SNAI3, PXT1, GRB14, CYP2C18, PTPN22, KRT32, PIRT, KIF13B, ZNF397, LPAR1, KIF15, CXCL13, ZNF792,
SCRN1, NLRP4, RPL30, SMARCA2, CYP2C8, RAB29, ARHGEF35, EPB41L3, SPRR2E, ENPP5, DIPK2B, ZNF713, SRARP, KCNJ1, RBM23, QSOX2, C1orf56, SLC52A1, TMEM141, ATRN, SOD2, HOOK3, SCARB1, PCDHA9, RUBCN,
STK38L, COL6A2, NUBPL, SFTPB, ATP2B3, CD33, STARD7, CEACAM7, NRG2, TKT, PACSIN2, IQSEC1, HLA-A, TIMM29, SPRR2F, RAB39A, MTA1, NAV2, MTCH1, PADI3, NEK8, NNT, TP73, GEMIN5, PLIN1,
PGAM4, KIAA1671, TUBB4A, PGAM1, P2RX7, KRT71, CYBA, PRNP, AZIN2, SH3GL2, IGFN1, ZDHHC6, JAK3, GIT1, WDR48, CDK18, HNRNPF, MOBP, RMDN1, SEMA3G, IL1A, KY, SVEP1, ZNF576, SLC6A19,
FAM124A, C22orf39, CNGB1, GPX6, NPHS1, SIGLEC14, CC2D1B, CLCN2, DBN1, CD28, TMEM150C, DYNLT1, CRYGN, TRARG1, LEMD3, TBXT, TMEM9, ZNF195, PGGHG, SLC38A4, CASP10, LTBR, CACNA1S, C1QTNF6, C6orf89,
SKP1, GUCY1A1, PRDM8, PTGDR2, RUNDC1, SOX8, C9orf163, EXOG, IL21R, MAP7D3, PRKAG3, PDZD7, LRRTM4, SCARA5, CROCC, ADAM30, FNDC7, TMEM167A, KIF3C, COLGALT2, COPE, NCAPH2, EVC, PCNX2, LOC728392,
PRDM2, CNTFR, CCDC191, PCBP4, ATG9A, HHLA2, KRTAP5-7, KRTAP5-4, NALF1, RBFOX1, PAEP, CCDC93, ITGA6, ADAMTS8, KRTAP5-11, ARSI, CNTF, OPRL1, TRIM62, PLK1, TMEM178B, TOP3A, CTSF, ALS2, CST2,
ZNF578, BEAN1, PHF20, EPS8L2, DMWD, MSRB1, KDELR3, KIF12, SLC49A3, CD276, HSD11B1L, DDX11, ADAM33, MARCHF4, DRAXIN, CREB3L1, MLPH, KRTAP5-2, TAOK1, FHIP1A, TRAF1, ADAMTS19, VSIG10, MX2, COL6A1,
RTF2, PTBP1, SIGLEC15, KRTAP10-7, CPLX2, GHITM, TBX1, INMT, COMT, USP35, FXN, KLF6, INSL3, RNF146, RHOBTB2, DCAF8L1, TKTL1, MORN2, NAGPA, PDP1, MAPK10, B3GNT3, ABHD12, KIAA1614, ACE,
RAPGEF1, RAB20, TPM1, ABHD4, CRYAA, ANK2, CNR2, RALGPS1, CTBP2, P2RX1, TBC1D24, PPP1R9B, CD300E, BOD1L1, SNX15, GZF1, GALNS, CDHR5, EYA1, LRTM2, BTG2, LOC100132146, LYRM9, UNC45B, CTC1,
SLC6A2, SLC35F6, PLEKHG1, SKAP2, BRICD5, F2RL3, PLIN5, MFF, KBTBD12, TENT5B, FAM174C, KRTAP24-1, ARHGEF18, RMND5A, PRG4, MYO5A, KRTAP4-2, TTC27, MFN2, SAR1B, MYH9, ABCD1, GMCL1, INPP4A, PLXNA4,
KCTD2, TNS2, PDCD1, JHY, SLC2A1, ELFN2, SP2, KCNT1, EEFSEC, TPRG1L, WDR36, MBD3, DRC4, SLC4A5, ZNF853, CRISP1, KIT, MAP7D2, LY86, ABCC5, HRH3, SLC66A1LP, SLC11A1, RASD2, CCNF,
CRHR2, SLC6A17, RCC1, NRG1, STAT6, ULBP1, EVL, NCEH1, TRAM2, SLC45A2, DNAJB5, RBFA, ADGRL3, HAUS5, ZNF557, THBS1, ARHGAP10, ZNF254, SIPA1L1, DHX57, GRPEL2, CHD6, C12orf76, LIPA, INTS6L,
HOXA13, RELL1, C3orf70, MRPL47, PIGN, ABHD10, AGGF1, GP1BB, SYNGR3, PRKG2, CHID1, PARP12, WIZ, B3GALT1, CXCR2, PALM, JPH1, BBS5, KCNQ4, NRBP2, IPO5, ERG, CNDP2, MMP8, PLEKHF1,
INA, GLYAT, SLC25A34, KIF21B, TCHH, HNMT, STK26, PTAFR, FCRL2, GAS7, MIMS2, GCG, LRP12, TYW3, AAGAB, FMO3, SLC9A8, RALGPS2, BTBD2, SLCO2A1, BTN1A1, BHMT2, CAMSAP2, CCNJL, IL20RB,
RFC3, TMEM204, TM4SF5, MITF, IRAK2, PCYT2, TCTN3, SDC4, VDR, ALPK2, CD99L2, GALNT6, MBTPS1, RGPD1, CCL22, NPPB, F7, ADO, FAXC, KIAA1755, CHST14, LRP1B, XRCC3, ARHGEF26, KLHL25,
CWF19L2, PGPEP1, CAVIN3, SNCA, RGS12, PGRMC2, BAAT, DESI2, POGK, STX8, SLC13A3, RARG, TEK, MAPKAP1, AGK, NF1, SPCS1, SEC14L1, MCHR2, GLT1D1, SCN2A, FAM114A1, CALM3, CCDC184, POFUT1,
LRRC8E, GOLGA6C, IL18BP, LAMB4, LSMEM1, PIGR, BTNL3, FAM180B, TFPI, PNMA8B, GRK2, SGO1, TIMM50, DEF8, ZNF211, SLC7A4, FBXL18, FUT6, PURB, TMX3, CRYBG1, CCDC42, RAB39B, TMEM43, LRRC20,
AOC2, SLK, FERMT3, KSR1, RASL12, PRR23A, EIF4A3, SLC15A4, HNRNPD, TMEM201, ACSBG2, PPP1R9A, GYPB, ELSPBP1, ALCAM, BIRC2, RFLNB, RPAIN, FGFR1, TEPSIN, L3MBTL4, TRIAP1, PKNOX2, LAMP2, NPAP1,
CETN1, EPN3, SEMA6D, DAB2, CRTAP, LIN54, CISD2, USP4, MNX1, ST6GAL2, TEN1, CCNL2, DTD2, NAPA, GYPE, GPR132, C16orf46, ARMC10, FOXF2, LYG1, UBE2D4, ADCY5, NPSR1, CLDN8, PPIC,
TMPRSS2, RPL28, VAT1L, GJB4, ADSS2, CYRIB, S100A11, MAPK13, USP9Y
